# lysosome morphology variant WBPhenotype:0002097

Organism: Caenorhabditis elegans
Source: WormEnrichr library RNAi Phenotypes WormBase 2018
Set type: genes associated with a phenotype

Genes (12):
syx-6, eco-1, F08F8.7, F08F8.9, icd-1, gos-28, F08F8.10, algn-11, pfut-1, ykt-6, use-1, tat-5
